Organism: Homo sapiens
Source: Gene Ontology annotations
Aspect: molecular function
Evidence codes: IBA biological aspect of ancestor; IDA direct assay; IEA electronic annotation; ISS sequence or structural similarity; NAS non-traceable author statement; TAS traceable author statement

Genes annotated directly (16):
- ATP6V1F (ATPase H+ transporting V1 subunit F): contributes to, IEA | enables, NAS PMID:8581736
- ATP6V1B2 (ATPase H+ transporting V1 subunit B2): enables, TAS PMID:2145275
- ATP6V1B1 (ATPase H+ transporting V1 subunit B1): enables, IEA; ISS PMID:14585495
- SLC25A11 (solute carrier family 25 member 11): enables, ISS; IEA
- SLC46A1 (solute carrier family 46 member 1): enables, IDA PMID:17129779
- ATP6V0C (ATPase H+ transporting V0 subunit c): contributes to, IEA | enables, IEA
- SLC25A27 (solute carrier family 25 member 27): enables, IDA PMID:22524567; IDA PMID:26182433
- ATP6V0B (ATPase H+ transporting V0 subunit b): contributes to, IEA | enables, IEA
- UCP3 (uncoupling protein 3): enables, IDA PMID:11171965; IDA PMID:12670931; IBA; IEA
- SLC25A4 (solute carrier family 25 member 4): enables, TAS; IEA
- UCP2 (uncoupling protein 2): enables, IDA PMID:22524567; IDA PMID:26182433; IDA PMID:33373220; IBA; 1 more
- ATP6V1C1 (ATPase H+ transporting V1 subunit C1): contributes to, IEA | enables, IEA
- UCP1 (uncoupling protein 1): enables, IDA PMID:28781081; IBA
- DMAC2L (distal membrane arm assembly component 2 like): enables, NAS PMID:6143319
- SLC4A11 (solute carrier family 4 member 11): enables, IDA PMID:27581649
- SLC25A14 (solute carrier family 25 member 14): enables, IDA PMID:22524567; IDA PMID:26182433; IBA

Genes annotated directly: contributes to, IEA (5):
ATP6V0D1 ATP6V1G1 ATP6V0A2 ATP6V1D ATP6V1A

Genes annotated directly: enables, IEA (17):
ATP5MC1, ATP5MC2, ATP5MC3, ATP5ME, ATP5MG, ATP5MGL, ATP5PB, ATP5PD, ATP5PF, ATP6V1C2, MT-ATP6, MT-ATP8, SLC18A1, SLC18A2, SLC25A5, SLC36A1, SLC5A4

Complexes and other annotated entities (7):
- Sodium:potassium-exchanging ATPase complex, FXYD5 variant: enables, NAS PMID:24688018
- Sodium:potassium-exchanging ATPase complex, FXYD1 variant: enables, NAS PMID:24688018
- Sodium:potassium-exchanging ATPase complex, FXYD3 variant: enables, NAS PMID:24688018
- Sodium:potassium-exchanging ATPase complex, FXYD4 variant: enables, NAS PMID:24688018
- Sodium:potassium-exchanging ATPase complex, FXYD6 variant: enables, NAS PMID:24688018
- Sodium:potassium-exchanging ATPase complex, FXYD7 variant: enables, NAS PMID:24688018
- Sodium:potassium-exchanging ATPase complex, FXYD2 variant: enables, NAS PMID:24688018

Further genes annotated to more specific terms (150):
ASIC5, ATP12A, ATP4A, ATP4B, ATP5F1A, ATP5F1B, ATP5F1C, ATP5F1D, ATP5F1E, ATP5F1EP2, ATP5MF, ATP5PO, ATP6V0A1, ATP6V0A4, ATP6V0D2, ATP6V0E1, ATP6V0E2, ATP6V1E1, ATP6V1E2, ATP6V1G2, ATP6V1G3, ATP6V1H, CHP1, CLCN3, CLCN7,
COX4I1, COX5A, COX5B, COX6B1, COX7A1, COX7A2L, COX7B, COX8A, COXFA4, CTNS, CYC1, GHITM, HVCN1, LETM1, MT-CO1, MT-CO2, MT-CO3, MT-CYB, MT-ND1, MT-ND2, MT-ND3, MT-ND4, MT-ND4L, MT-ND5, MT-ND6,
NDUFA1, NDUFA10, NDUFA12, NDUFA2, NDUFA3, NDUFA5, NDUFA6, NDUFA7, NDUFA8, NDUFA9, NDUFB1, NDUFB10, NDUFB2, NDUFB3, NDUFB4, NDUFB5, NDUFB6, NDUFB7, NDUFB8, NDUFB9, NDUFC1, NDUFC2, NDUFS1, NDUFS2, NDUFS3,
NDUFS4, NDUFS5, NDUFS6, NDUFS7, NDUFS8, NDUFV1, NDUFV2, NDUFV3, NNT, NOX5, OTOP1, OTOP2, OTOP3, SLC11A1, SLC11A2, SLC15A1, SLC15A2, SLC15A3, SLC15A4, SLC16A1, SLC16A3, SLC17A5, SLC17A6, SLC17A7, SLC18A3,
SLC18B1, SLC25A12, SLC25A13, SLC25A18, SLC25A22, SLC25A3, SLC26A11, SLC2A10, SLC2A13, SLC2A9, SLC30A1, SLC30A2, SLC30A5, SLC30A8, SLC30A9, SLC32A1, SLC36A2, SLC36A3, SLC38A3, SLC38A5, SLC45A1, SLC45A2, SLC45A3, SLC45A4, SLC47A1,
SLC47A2, SLC7A11, SLC9A1, SLC9A2, SLC9A3, SLC9A4, SLC9A5, SLC9A6, SLC9A7, SLC9A8, SLC9A9, SLC9B1, SLC9B2, SLC9C1, SLC9C2, SLC9D1, STING1, SURF1, TCIRG1, TMEM175, UQCR10, UQCRC1, UQCRFS1, UQCRFS1P1, UQCRH

GO term: proton transmembrane transporter activity
Enables the transfer of a proton from one side of a membrane to the other.
Identifier: GO:0015078
Synonyms: hydrogen ion transmembrane transporter activity; proton transporter activity
Parent terms: is a monoatomic cation transmembrane transporter activity
Child terms with annotated genes: 3-sulfino-L-alanine: proton, glutamate antiporter activity (2); cytochrome-c oxidase activity (12); acetylcholine:proton antiporter activity (1); quinol-cytochrome-c reductase activity (7); NADH dehydrogenase (ubiquinone) activity (41); P-type proton-exporting transporter activity (3); proton-translocating NAD(P)+ transhydrogenase activity (1); proton channel activity (28); solute:proton symporter activity (25); monoamine:proton antiporter activity (4); polyamine:proton antiporter activity (1); azole:proton antiporter activity (1); proton-transporting ATPase activity, rotational mechanism (24); metal cation:proton antiporter activity (27); chloride:proton antiporter activity (2); L-glutamate:proton antiporter activity (2); glycine:proton antiporter activity (1); gamma-aminobutyric acid:proton antiporter activity (1); polyspecific organic cation:proton antiporter activity (2)
